Gene list: LINC02323
Species: Homo sapiens
Database: Enrichr library lncHUB lncRNA Co-Expression
Set type: genes whose expression correlates most with the named gene across public RNA-seq samples
Resource: https://amp.pharm.mssm.edu/lnchub/

Genes (100):
- ADAMTSL5 (ADAMTS like 5)
- ADGRF4 (adhesion G protein-coupled receptor F4)
- ALOXE3 (arachidonate epidermal lipoxygenase 3)
- BAK1 (BCL2 antagonist/killer 1)
- CBLC (Cbl proto-oncogene C)
- CDA (cytidine deaminase)
- CDCP1 (CUB domain containing protein 1)
- CEACAM19 (CEA cell adhesion molecule 19)
- CERS3 (ceramide synthase 3)
- CKMT1A (creatine kinase, mitochondrial 1A)
- CLTB (clathrin light chain B)
- CRYBG2 (crystallin beta-gamma domain containing 2)
- DEFB103A (defensin beta 103A)
- DEFB103B (defensin beta 103B)
- DENND2C (DENN domain containing 2C)
- DSC2 (desmocollin 2)
- DSG3 (desmoglein 3)
- DUSP7 (dual specificity phosphatase 7)
- EFNB1 (ephrin B1)
- EIF6 (eukaryotic translation initiation factor 6)
- FABP5 (fatty acid binding protein 5)
- FGFBP1 (fibroblast growth factor binding protein 1)
- FOSL1 (FOS like 1, AP-1 transcription factor subunit)
- GJB2 (gap junction protein beta 2)
- GJB3 (gap junction protein beta 3)
- GJB5 (gap junction protein beta 5)
- GNA15 (G protein subunit alpha 15)
- GSDMA (gasdermin A)
- GSDMC (gasdermin C)
- IL36RN (interleukin 36 receptor antagonist)
- IPPK (inositol-pentakisphosphate 2-kinase)
- ITGB4 (integrin subunit beta 4)
- IVL (involucrin)
- JUP (junction plakoglobin)
- KLC3 (kinesin light chain 3)
- KLK10 (kallikrein related peptidase 10)
- KLK9 (kallikrein related peptidase 9)
- KRT14 (keratin 14)
- KRT16 (keratin 16)
- KRT17 (keratin 17)
- KRT6A (keratin 6A)
- KRT6B (keratin 6B)
- KRT6C (keratin 6C)
- KRT75 (keratin 75)
- LAD1 (ladinin 1)
- LTB4R2 (leukotriene B4 receptor 2)
- LYPD5 (LY6/PLAUR domain containing 5)
- MAPK6 (mitogen-activated protein kinase 6)
- MEAK7 (MTOR associated protein MEAK7)
- MICALL1 (MICAL like 1)
- MXD1 (MAX dimerization protein 1)
- NIPAL4 (NIPA like domain containing 4)
- OVOL1 (ovo like transcriptional repressor 1)
- PERP (p53 apoptosis effector related to PMP22)
- PHLDA2 (pleckstrin homology like domain family A member 2)
- PKP3 (plakophilin 3)
- PLA2G4E (phospholipase A2 group IVE)
- PLCB3 (phospholipase C beta 3)
- PLEK2 (pleckstrin 2)
- PPP1R13L (protein phosphatase 1 regulatory subunit 13 like)
- PTK6 (protein tyrosine kinase 6)
- RCOR1 (REST corepressor 1)
- REEP4 (receptor accessory protein 4)
- RHOD (ras homolog family member D)
- RIN1 (Ras and Rab interactor 1)
- RNASE7 (ribonuclease A family member 7)
- RNF126 (ring finger protein 126)
- RPS6KA4 (ribosomal protein S6 kinase A4)
- S100A16 (S100 calcium binding protein A16)
- S100A2 (S100 calcium binding protein A2)
- SACK1A (scaffolding CK1 anchoring protein A)
- SACK1B (scaffolding CK1 anchoring protein B)
- SACK1C (scaffolding CK1 anchoring protein C)
- SACK1G (scaffolding CK1 anchoring protein G)
- SACK1H (scaffolding CK1 anchoring protein H)
- SDR9C7 (short chain dehydrogenase/reductase family 9C member 7)
- SERPINB1 (serpin family B member 1)
- SERPINB5 (serpin family B member 5)
- SFN (stratifin)
- SH2D3A (SH2 domain containing 3A)
- SH3RF2 (SH3 domain containing ring finger 2)
- SLC10A6 (solute carrier family 10 member 6)
- SOWAHC (sosondowah ankyrin repeat domain family member C)
- SOX15 (SRY-box transcription factor 15)
- SPRR1A (small proline rich protein 1A)
- SPRR1B (small proline rich protein 1B)
- SPRR2D (small proline rich protein 2D)
- SULT2B1 (sulfotransferase family 2B member 1)
- TGM1 (transglutaminase 1)
- TM4SF19 (transmembrane 4 L six family member 19)
- TM4SF19-DYNLT2B (TM4SF19-DYNLT2B readthrough (NMD candidate))
- TMEM154 (transmembrane protein 154)
- TMEM40 (transmembrane protein 40)
- TNS4 (tensin 4)
- TRIM29 (tripartite motif containing 29)
- TRPV3 (transient receptor potential cation channel subfamily V member 3)
- TUBA1C (tubulin alpha 1c)
- TUBA4A (tubulin alpha 4a)
- UCHL3 (ubiquitin C-terminal hydrolase L3)
- ZNF598 (zinc finger protein 598, E3 ubiquitin ligase)
